Set: BT483
Species: Homo sapiens
Database: Harmonizome dataset CCLE Cell Line Gene CNV Profiles
Set type: cell line
Association: gene-cell line associations by copy number variation of gene across cell lines
Measurement: copy number variation by microarray

High copy number (687):
STXBP3, TMEM178B, STAR, EIF4EBP1, ASH2L, KDM4C, OR2T35, GOT1L1, ADRB3, BRF2, RAB11FIP1, ZNF703, ADGRA2, PLPBP, LOC728024, ERLIN2, TMEM231, CHST5, MGC27382, ADAM5, SFRP1, TCIM, PARGP1, PARG, IDO2,
IDO1, RABL2B, ADAM32, LOC100130964, ACR, PPP6R2, SHANK3, CHKB-CPT1B, CPT1B, ADAM2, ADAM18, RPL23AP82, ARSA, LMF2, MIOX, NCAPH2, ADM2, SBF1, DENND6B, PLXNB2, HDAC10, MAPK11, MAPK12, ZMAT4, SCO2,
CHKB-DT, MAPK8IP2, CHKB, TYMP, SYCE3, KLHDC7B, MIR4535, TUBGCP6, SELENOO, MIR3667HG, METTL15, PANX2, TRABD, LINC01310, CD53, LRIF1, CIMAP1B, FGF1, KCNA3, ZBED4, MOV10L1, MLC1, PEX26, KCNA10, KCNA2,
LAMTOR5, PROK1, SLC16A4, CYMP, LOC440600, RBM15, KCNC4, MICAL3, LOC90834, BRD1, TUBA8, IL17REL, PIM3, CRELD2, MIR648, FLJ41941, DEGS2, EVL, ALG12, SLC6A17, BEGAIN, WDR25, SLC25A47, WARS1, SLC25A29,
MIR345, YY1, LINC00523, DLK1, MEG8, SNORD113-2, SNORD113-1, MIR376A2, MIR1185-2, SNORD114-20, MIR329-1, MIR376A1, MIR329-2, MIR889, SNORD114-30, SNORD113-7, SNORD114-21, MIR300, MIR495, SNORD114-31, MIR493, RTL1, MIR539, SNORD114-14, MIR411,
MIR381, SNORD114-8, MIR136, SNORD114-18, SNORD114-13, SNORD114-12, SNORD114-11, SNORD114-10, SNORD114-17, SNORD114-16, SNORD114-15, MIR337, SNORD114-19, SNORD114-7, MIR127, SNORD114-1, SNORD114-6, SNORD114-3, SNORD114-5, SNORD114-4, MIR494, SNORD114-9, SNORD114-2, MIR665, SNORD113-6,
MIR380, MIR379, MIR299, SNORD114-22, SNORD114-25, SNORD114-27, SNORD114-23, MIR432, MIR654, MIR2392, SNORD114-26, SNORD114-24, MIR431, MIR543, MIR376B, MIR376C, MIR1185-1, SNORD113-5, SNORD113-4, SNORD114-28, SNORD114-29, MIR758, SNORD113-9, MIR323A, MIR487B,
MIR1193, MIR1197, MIR433, MEG3, MIR770, MIR655, MIR541, MIR134, MIR668, MIR369, MIR496, MEG9, MIR410, MIR656, MIR377, MIR409, MIR382, MIR323B, MIR485, MIR412, MIR154, MIR487A, SETD3, CCDC85C, CCNK,
TCL6, TCL1A, TCL1B, TUNAR, HHIPL1, LINC01550, MIR1973, MIR577, UGT8, NDST4, GSKIP, ATG2B, BDKRB2, C14orf132, BDKRB1, VRK1, CYP46A1, EML1, SERTAD4-AS1, UTP25, SERTAD4, HSD11B1, G0S2, MIR4260, SYT14,
PAPOLA, GSC, AK7, PLXNA2, TRAM1L1, DICER1, MIR3173, TRAF3IP3, C1orf74, IRF6, CAMK1G, LAMB3, TRMT61A, CKB, BAG5, NUDT14, LPGAT1, KCNH1, BTBD6, SERPINA5, SERPINA4, SERPINA13P, SERPINA3, DICER1-AS1, DYRK3,
MAPKAPK2, IL10, IL20, IL19, FCGR2B, JAG2, MIR29C, MIR29B2, LOC148696, RD3, LINC00467, TRAF5, RCOR3, SLC30A1, NEK2, CD55, IL24, COA8, CD34, TAF5L, ABCB10, URB2, CR2, NEUROG2, MIR302B,
MIR302C, MIR367, MIR302A, MIR302D, ZGRF1, LARP7, CR1L, NSL1, TATDN3, FLVCR1-DT, FLVCR1, ANGEL2, VASH2, MIR1243, YOD1, PFKFB2, C4BPB, C4BPA, FCMR, FCAMR, PIGR, C1orf116, CR1, SERPINA11, RASSF5,
RPS10P7, CD46, SERPINA1, AP1AR, TIFA, PAPSS1, ALPK1, PACS2, CEP350, FAM163A, MAP10, NTPCR, MTFR1, TOR1AIP2, TOR1AIP1, ACTA1, NUP133, BATF3, NENF, SNORA16B, BRF1, GARIN4, ARMC1, SPHAR, TSNAX,
CRIP1, TEDC1, CRIP2, MTA1, INTS7, SERPINA12, EGLN1, MIR3122, DISC2, SEC24B-AS1, LOC401463, BHLHE22, LINC00251, SGMS2, MIR205, VPREB3, ZNF70, C22orf15, MIR205HG, CHCHD10, CA8, UBXN2B, CSRP1, LINC01289, PACC1,
USP18, ARSJ, RAB2A, SIPA1L2, CYP7A1, PITX2, PROX1, LINC00538, NPHS2, RGSL1, LINC00272, TDRD5, GLUL, TEDDM1, HLX, RPS6KC1, SMYD2, MTARC1, EIF2D, RNF187, TEX22, RAB4A, ATF3, SNORA36B, MIR664A,
PTPRC, AURKAP1, RAB3GAP2, ATP6V1G3, FAM110B, ENPEP, UBE2T, SPRTN, EXOC8, SNRPD2P2, LINC00582, PDE7A, MIR215, MIR194-1, IARS2, SERPINA9, PPP2R5A, DTL, ZNF281, ELF3, LOC100129345, COPS5, SNHG6, SNORD87, CCNQP1,
MCMDC2, MIR1231, TCF24, PTTG3P, PPP1R42, LINC00862, LOC100130298, CYP7B1, MIR5191, PREX2, NR5A2, LINC01299, FLJ23867, LHX4-AS1, LEF1-AS1, LINC00967, CRH, QSOX1, LHX4, DISP1, MMP11, DDX59, KIF14, CYP2U1, PHLDA3,
HHAT, HADH, SDCBP, IKBKE, C1orf115, ZNF648, RNASEL, LOC284648, TIMM17A, RGS16, RGS8, RGL4, CTSE, FAM241A, LINC02817, GPR37L1, H3-3A, LMOD1, DUSP5P1, RHOU, DUSP10, ARV1, MIR4666A, H2BC26, H2AC25,
TTC13, MIR181B1, MIR181A1, FAM89A, MIR1182, MIR4427, KDM5B, CYB5R1, RRS1, KCNK1, PCAT6, RRS1-DT, ADIPOR1, TNNT2, MARK1, LAD1, ADHFE1, TNNI1, FSAF1, MAP3K21, GNPAT, LOC149373, DNAJC5B, ELOVL6, AVPR1B,
CENPF, ANGPTL1, BPNT1, MIR124-2HG, MIR124-2, RUMY1, SEC24B, RNPEP, MTARC2, MIR3121, NAV1, LOC286189, SLC30A10, EPRS1, RNU5F-1, NKAIN3, GGH, TTPA, NSMAF, MIR4742, TMEM9, IGFN1, CNIH3, TRIM55, OSTC,
ETNPPL, RPL34, GALNT2, TLR5, PGBD5, H3-4, TOR3A, FAM20B, MIR4424, TEX35, TRIM17, C1orf220, CCDC185, TRIM11, SHISA4, SUSD4, IPO9, ACBD3, WNT9A, MIR5008, GUK1, PRSS38, IBA57, GJC2, PTPRVP,
WNT3A, ARF1, MRPL55, C1orf35, MIR3620, PTPN7, SDE2, LEFTY2, ARL8A, TMEM63A, ANK2, CAPN9, LOC100130093, ZNF847P, JMJD4, SNAP47, CES5AP1, DHX9, ADORA1, MYOG, PPFIA4, GUSBP11, SLC45A3, KIAA1614, ZNF678,
BTG2, BTG2-DT, CHI3L1, CHIT1, MGAT4EP, LOC148709, C8orf44, VCPIP1, RABIF, TMEM121, MIXL1, VXN, FBXO28, RPL34-DT, PPP1R12B, TRIM67, SGK3, CHD7, C8orf44-SGK3, RALGPS2, MYBL1, CFI, CASP6, PLA2G12A, MCUB,
SRGAP2, PCNX2, CAMK2D, LEMD1-AS1, SLC60A1, MIR135B, CDK18, LEMD1, LOC284578, STX6, CCDC196, LINC01699, MR1, IER5, RGS2, HHIPL2, TAF1A, RGS13, GARIN2, PSEN2, LEF1, ASCL5, CACNA1S, RGS1, WDR26,
CNIH4, ZDHHC8BP, NPL, CAPN8, TP53BP2, AGT, PTGS2, PLA2G4A, SHCBP1L, BRINP2, LYPLAL1, CSPP1, LOC100505718, SRP9, MIR320B2, PYCR2, LEFTY1, ELK4, COG2, KCTD3, LOC284581, LCE1D, SLC26A9, MIR548H4, C1orf198,
DEGS1, IGLL1, EGF, LRRN2, SOX13, LGR6, ATP6V1D, CCSAP, TMEM183A, PM20D1, ZBED6, RAB29, SLC41A1, NUCKS1, ABL2, FMOD, STUM, PAPPA2, PKP1, KLHL12, MIR488, OPTC, LIN9, PRELP, CACNA1E,
GAR1, RRH, LRIT3, SSTR5-AS1, SSTR5, SPATA45, LAX1, ETNK2, REN, YTHDF3, SLC35F3, TOX, EIF2S1, PLEK2, COL25A1, COQ8A, F13B, LBR, PARP1, MYBPH, RASAL2-AS1, BROX, MIA3, FAM177B, LOC730102,
AIDA, POM121L1P, GGTLC2, CRB1, ZBTB41, KIF21B, MIR4671, TMEM81, CDC42BPA, RCSD1, SNORA77, LINC00260

Low copy number (560):
PTPRM, GNA11, PCYOX1, FEM1A, TEKT3, XKR3, H6PD, UPB1, NRG1, MST1L, ZNF841, APOA1, CCDC88C, CSMD2, ADORA2A-AS1, CPNE8, ADGRB3, BCYRN1, KAZN, DDX3Y, BICD1, LGSN, KDM4B, PTP4A1, ESPNP,
LINC00662, EEF1A1, CD109, SLC17A5, ABR, CYYR1, PHF3, LINC00189, KHDC3L, DDX43, OOEP, CGAS, MTO1, LRG1, PLIN4, LOC100506804, COL12A1, COX7A2, DPPA5, KHDC1, F2RL3, SIN3B, MIR548A2, ATP5PF, GABPA,
DPP9, DPP9-AS1, TIPE1, MYDGF, SEMA6B, TEKTL1, CASP14, MIR1470, WIZ, RASAL3, PGLYRP2, LTN1, SLC1A6, KHDC1L, OR7C1, OR7A10, OR7A5, ZNF333, OR7A17, OR7C2, MIR7-3, MIR7-3HG, MIR4746, MIR30A, MIR30C2,
OGFRL1, CDC50A, CYP4F3, CYP4F22, MIR4282, MRPL39, OR10H5, CYP4F24P, OR10H3, SDHAF4, FAM135A, HAUS8, OR10H4, LINC00661, LINC00905, NOTCH3, JAM2, CHERP, C19orf44, SENP6, NRXN3, OR10H1, UCA1, MAP3K7CL, RWDD2B,
CCT8, USP16, OR1I1, BACH1, MIR639, DNAJB1, LMBRD1, SYDE1, HACL2, DDX49, HOMER3, COPE, CHAF1A, PLIN5, DNASE2, LINC00472, JUNB, RTBDN, PRDX2, RNASEH2A, MAST1, SNORD41, TRIR, HOOK2, GET3,
BEST2, AJAP1, GCDH, SYCE2, KLF1, CYP4F8, FAM32A, HSH2D, RAB8A, CIB3, KCNQ5-AS1, SMIM7, CACNA1B, EPHX3, BRD4, CALR3, PALM3, PODNL1, DCAF15, IL27RA, RLN3, CC2D1A, BRME1, IER2, STX10,
LYL1, NACC1, TRMT1, HEMK2, NDUFB7, CLEC17A, LINC00161, SLC25A51P1, HDGFL2, CREB1, COL9A1, SUGP2, FBXW9, WDR83OS, MAN2B1, DHPS, WDR83, TPM4, TNPO2, RAD23A, GADD45GIP1, DAND5, FARSA, CALR, GIPC1,
PTGER1, ADGRE5, DDX39A, KLF2, NWD1, EPS15L1, TMEM161A, SMAP1, CPAMD8, MEF2B, GALNT13, ADGRL1, RFX1, ASF1B, LOC100507373, PRKACA, SAMD1, LOC113230, MIR181D, MIR23AHG, NANOS3, MIR24-2, MIR27A, MIR181C, MIR23A,
YJU2B, MRI1, C19orf53, ZSWIM4, CACNA1A, CLDN5, LINC00895, BORCS8, BORCS8-MEF2B, ADGRE3, ADGRE2, RTN1, ZNF564, ZNF791, PKN1, AP1M1, TMEM38A, ARMC6, MYO9B, MYO6, IMPG1, ZNF442, UFD1, ZNF799, NFIX,
TECR, FILIP1, AKAP8, GUCD1, SNRPD3, ZNF709, OR10H2, SLC25A42, MRPL40, C22orf39, ZNF433, ZNF763, ZNF491, ZNF440, LOC646762, POM121L10P, AKAP8L, UBXN6, BCRP3, LRRC75B, GGT1, ESS2, TSSK2, TOP1P2, APP,
PIWIL3, ZNF833P, ZNF823, ZNF563, ZNF439, ZNF441, DGCR11, GSC2, NEDD4L, LHFPL7, ADAM22, ZNF627, ZNF20, NOTCH1, ZNF878, ZNF69, CDC45, CRYBB3, SEL1L, DGCR5, B3GAT2, ACOT6, PNMA1, AREL1, FCF1,
PROX2, RPS6KL1, YLPM1, DLST, DNAL1, ACOT4, FOS, PGF, LINC01220, TMED10, NEK9, JDP2, COL19A1, CYP4F11, MIR4322, EIF3G, DNMT1, S1PR2, LOC100128531, SNORD105, SNORD105B, P2RY11, SHFL, ACP5, MIR4709,
NPC2, ISCA2, ZNF410, ENTPD5, PTGR2, ZNF625, ZNF44, ZNF788P, ZNF136, ZNF625-ZNF20, ZNF700, NUMB, SGSM1, EIF2B2, ZC2HC1C, MLH3, ACYP1, ZNF653, CNN1, ELAVL3, PRKCSH, ELOF1, ODAD3, ECSIT, RGL3,
SWSAP1, EPOR, PSEN1, RASGRP3, RIOX1, ZNF443, AMY2A, ERBB4, SLC35E1, ADAM20, GPATCH2L, RDH8, BBOF1, ALDH6A1, SEC14L2, RNF215, CCDC157, KIAA1656, MTFP1, LOC100128573, MIR4505, ZNF844, ADORA2A, RAB3D, TMEM205,
PLPPR2, ANGPTL8, DCAF4, IRF2BPL, TIMM29, YIPF2, CIPC, ADAM20P1, HMGN3-AS1, HMGN3, DGCR2, DIO2, LOC145474, OSM, MED6, CASTOR1, TMED1, MIR199A1, ACOT2, SF3A1, LIF, MIR1181, TBC1D10A, TGFB3, POM121L9P,
IRAK1BP1, SAXO5, ZNF358, MORC2-AS1, VRTN, SYNDIG1L, PPAN-P2RY11, PPAN, C3P1, TYK2, CDC37, MORC2, ABCD4, VSX2, COQ6, FAM161B, RBM25, SLC35E4, SEC14L4, SDC4P, PES1, SEC14L6, TCN2, SEC14L3, MIR3200,
PDE4A, ERH, SLC39A9, MBD3L5, MBD3L4, MBD3L3, MBD3L2, EXD2, PLEKHD1, ZNF557, CCDC159, CRYBB2, KANK2, UQCR10, ASCC2, MAP3K9, CDKN2D, ATG4D, MIR1238, KRI1, ZFYVE1, S1PR5, RFPL1S, RFPL1, SNORD125,
MIR3653, AP1B1, MIR638, MTMR3, SUSD6, SRSF5, LOC100289511, SLC10A1, CCDC177, ADAM21, CYP4F2, SNORD56B, KIAA1671, C19orf38, CARM1, SUSD2, ERG28, GGT5, IFT43, LRRC74A, VASH1, HTR1B, LCA5, ARHGEF18, NIPSNAP1,
MCOLN1, MRPL4, ICAM1, COL5A3, ANGPTL6, FDX2, ZGLP1, RAVER1, ELOVL4, PEX11G, OR7G3, OR7G1, FBXL12, SLIRP, SLIRP-OT1, ZNF846, ZNF812P, ALKBH1, SPTLC2, SNW1, UBL5, PIN1, HORMAD2, ZNF699, ZNF559,
ZNF177, ZNF559-ZNF177, OR7E24, OR7D4, ZNF561-AS1, DUSP18, ZNF561, ZNF266, ZNF562, GAL3ST1, ZNF414, OR7D2, ZNF426, PRAM1, OSBP2, FLJ25758, TUG1, MBD3L1, MUC16, ZDHHC22, OR1M1, OR7G2, PHIP, ZMAT5, SPC24,
SRRD, HPS4, TSPAN16, ASPHD2, TFIP11, DOCK6, CABP7, NOXRED1, MIR1260A, NGB, ADAMTS10, RPS28, NDUFA7, SELENOM, NEFH, AP1M2, INPP5J, RHBDD3, CD320, FLVCR2, ZNF558, OR2Z1, ACTL9, COX16, ADAM21P1,
SYNJ2BP, PAPLN, STON2, PTPN21, TTC9, MIR4748, PCNX1, SNORA79, QTRT1, SLC44A2, ESRRB, ANGEL1, NDUFA11, NRTN, IBTK, TPBG, ICAM5, ICAM4, CERS4, PRR22, CATSPERD, TENT5A, ACSBG2, THOC5, MARCHF2,
ZNF121, INSR, RAB11B, ZNF560, RAB11B-AS1, ANGPTL4, MIR4999, HNRNPM, CRYBA4, CRYBB1
